PMC9314400-41467 2022 31950 MOESM12 ESM.xlsx-C6FB non-DM DEGs-Unnamed 0 DMPK
Homo sapiens, Enrichr library Rummagene kinases

Study: PMC9314400
Set type: gene sets mined from supplementary tables of open-access papers
Resource: https://rummagene.com/

Genes (782):
NPC2, NCOA5, MT1X, OPTN, PFDN5, PNPT1, SOX6, SLC19A2, AKAP11, NFIL3, COL6A1, LUM, PLPP3, DSTN, CAMLG, FMOD, CNN1, SUMO1, NEU1, PHIP, MGP, TMEM106C, EIF4B, ZNF358, GLT8D2,
TBX3, CHN1, NFE2L2, TM4SF1, CRELD1, SSB, TMEM59, SPARC, SERPINF1, MORF4L1, B3GALT4, LTBP4, CTSD, TSC22D3, MXRA7, TSPAN3, MT2A, HNRNPM, ARHGAP29, MAFG, ARHGDIB, WNT6, GAS6, SFPQ, USP22,
ACSL3, NDUFB5, HEXIM1, CYB5A, FSCN1, FAM53C, ANGPTL7, SYNGR1, CCL2, NME4, CDO1, PRRT2, POLR2K, FAM177A1, EIF2S3B, VKORC1, ITM2C, THAP11, NFKBIA, PTGDS, BMP5, TUBA1B, TIMP1, TPT1P8, RNF212,
EIF5, SH3BP5, DHRS7, CNN3, SH3GLB2, PDLIM5, GSTM1, ISG15, GPATCH8, TMEM50B, ACVR1B, EPB41L2, ST3GAL5, EIF2S3, DNAJB6, IGFBP5, A4GALT, TPRA1, CEBPB, MRPS26, ARHGAP42, CCZ1B, METTL17, SNX2, TUBA1A,
RCAN1, ST6GALNAC4, BCL2L1, VEGFA, FMO2, GAS7, NES, NUDT16, TOP1, FAP, TIPARP, PCDHGA5, RBM28, ANKRD13C, NBN, PDE5A, ID2, EPDR1, BNIP2, APOE, NUMA1, IFI44L, USP54, PPDPF, SLC4A7,
TENT5A, CDKN2AIP, PLXDC1, INTS6, CD81, HNRNPA0, IER3, DDIT3, DMD, NOTCH3, MCL1, PPT1, JDP2, CDH11, SFSWAP, CXCL12, KRCC1, ZBTB16, SYNE3, P2RY1, TSKU, CPED1, KITLG, PHF5A, AR,
UTP3, SEMA3B, CSTB, SLC29A1, PRKCI, TUBB6, ZDHHC2, GLUL, CABIN1, CXXC5, PGF, BCAP29, RGS5, FAM133B, LAMP2, FAM229B, RC3H2, NXT1, MLPH, AGPS, FBLN1, SFRP2, DUSP1, CREB5, HMGN2,
TNFSF10, FAM20A, OSBPL9, SFRP4, MYO6, AHNAK, PGR, KCTD9, OGN, LRRN4CL, PCSK7, PXDC1, TENM2, DIDO1, SETBP1, EMC4, CBX7, LONRF1, RBM39, EIF5B, KDM3A, TSPAN4, FRMD4A, MINDY2, ELF1,
P2RY14, LY6E, AMPD2, CRABP2, TOB2, ACTG2, S100B, PGAM1, CEP85L, ECM2, MRGPRF, MX2, SLC25A1, CAMK2N1, RTL8B, TMEM50A, GTF2I, SERTAD3, JAM3, BEX4, GPX4, CSRNP1, ETFRF1, USP8, DVL1P1,
TJP1, CPE, ACTR10, ACTN4, STXBP6, NAE1, MX1, FXYD1, FOXO3, GET1, ITGB8, PPP1CB, KANK2, HOXA13, KLF6, SRGAP1, LHFPL6, PLP1, IFIT1, RABAC1, PPME1, FAM110B, FBXO9, KCTD12, CSRP2,
PCOLCE, NOP53, CCDC3, TSC22D1, ZNF32, NPDC1, SAV1, SPON2, RNF103-CHMP3, TXN, PLOD1, MATN2, IGFBP6, UVRAG, RAN, SERINC5, MBNL2, SREK1IP1, SYNGR2, SERINC1, GGT5, BOD1, ETV1, MAPK1IP1L, KLK1,
HSPA8, PHLDA1, NTRK3, MFAP5, MAP2K6, PXK, CCZ1, UBE2N, LAPTM4B, CDC42EP2, RFLNA, FBLN5, SMARCD3, DNAJA1, PRKDC, BHMT2, SLITRK5, PSME2, SNX5, PAIP2, ITM2A, OLFML2A, CSNK2A3, HSD17B11, IFI27L1,
ATXN2, EIF3G, UBE2S, RPF2, RACK1, CALM2, ACTA2, ITPKC, VCL, FGL2, SOX9, SBSPON, COL28A1, CD151, CLMP, ST8SIA4, UBC, IFIT3, BNIP3L, IREB2, CES1, APP, SIGIRR, NRDC, PER1,
SERPING1, DLD, COLEC12, DVL1, SERPINE2, CMYA5, NDUFA6, CD55, ACTB, RTF1, STAT1, PROX1, SLC35E3, FLNA, PLN, TUBB4B, ID1, GOLGA2, FGFR1, GPNMB, HNRNPA2B1, TACC1, GNG5B, RBM6, ATP5F1B,
CDC42EP1, SELENOP, RTL8A, KHDRBS3, CAVIN1, CHMP3, ATP1A2, KLHL9, KCNE4, MAZ, ZNF280D, ARIH1, SESN3, TLNRD1, CFD, TRIM47, ANXA4, GALNT1, RRAGA, ITGB1, TGFBI, PBXIP1, ATP6AP2, CFL2, EGR3,
TET1, SMOC2, ALMS1, SERTAD1, APIP, TSR2, CCN1, MNDA, FAM43A, MSX1, AFTPH, SELENBP1, H1-0, TTLL7, ZBTB7A, CNPY2, VCAN, AKR1B1, CES1P1, CREB3, TMSB4X, TXNRD1, ZER1, HSPA13, TPM2,
DHRS3, TCEAL7, MTX1, CNPY4, COX16, NEGR1, EEF1D, MIA, OGT, RTL8C, RFTN2, COX6A1, MAFB, SPTAN1, TINF2, CDKN1C, TRAPPC1, CAPZA1, LY6K, CDK2AP2, DENND2A, TMEM214, TNFSF13B, FAM174C, NKTR,
FIBIN, KIAA0232, MED25, DHX36, ZNF444, SYNE2, CBR3, AKR1C3, MTUS1, IRF2BP2, PTCH1, FGFR2, PRDX1, RBM7, CCDC80, CRISPLD1, BTG3, GPC6, WWTR1, UBE2D3, HERPUD1, ANKRD16, PRKAG1, PPP2CB, RNF217,
TUBB2A, SPTY2D1, MARCKS, CMAS, CAB39L, PREX2, CALCOCO2, IFIT1B, SHISA5, NACA, NDUFA10, COL3A1, PYHIN1, EIF3E, CARMIL1, ARRDC3, UBTF, DNAJC1, POLD3, LGALS3, IGSF8, TUT4, ORMDL1, NR2F2, LCMT1,
LATS2, PRRX1, VAMP3, MAFF, TMEM141, P4HA1, FUS, SCARA5, SUPT4H1, CLDN1, SRSF7, LEPR, TPM4, MRAS, F3, SPRY2, FBXL3, GINM1, PSMB8, PKDCC, GPSM2, CDC50A, TNFRSF12A, SLC25A3, TPT1,
IFIT2, KLF9, CCN2, NEXN, MTSS1, CMBL, CYB5R3, AHI1, TRIM28, NNMT, INMT, ADH1A, LLPH, CD164, IFI27L2, USP14, SNRPC, CDH19, MSRB3, STMN1, JUND, YAP1, ALCAM, FZD2, NGFR,
PSMB2, EPS8, AKR1C1, ADH1C, CPQ, APOC1, SIL1, CLSTN1, IRF2, AMOTL2, SORL1, SVIL, RIMKLB, ZFP36L1, ZFAND5, GSN, COL15A1, CLK1, CD99, LAMA5, EIF2S2, RP9, UBE2NL, CRYAB, TMEM259,
ENTPD2, MYL6, EXOSC4, FOXS1, TAGLN, MAGI2, MDM4, PRELP, ZEB2, CLEC11A, IFI27, RSRP1, BBX, UQCC3, ZNF12, DDIT4, FBXO2, IER5L, GLG1, IFI44, SPCS3, PDGFRL, MYL12A, HSPA5, TMEM165,
CAVIN2, ZFP36, SRPX, RNF38, ATP5PB, TRABD2B, COL6A3, MFAP2, ANKRD10, EIF4G2, ECRG4, SYNCRIP, LONP2, GNG5, A2M, NR4A1, LMNA, GADD45B, CSNK2A1, CIRBP, POLR2I, NRIP1, ANKRD44, ARHGAP18, PTOV1,
MYO1C, DYNC2I1, EVI5, ADAMTS1, ZMIZ1, CLIC4, IGFBP7, SRRM2, OLFML2B, ZZEF1, SMIM19, CYCS, RAB33B, SEC62, THUMPD1, TSG101, CAPG, NEDD8, PGAM4, EGR1, XBP1, RCAN2, PSIP1, BEX3, DCXR,
MYADM, OS9, CLTB, RHOB, DIO2, USF3, VAMP2, SH3BGRL, COLGALT1, NOP10, SERINC3, ITGBL1, ISL1, DNAJB2, MGLL, SRI, AKR1C2, KANSL1L, BHLHE41, EFHD1, EFNB1, RNF11, FRZB, TPM1, BOD1L2,
CCT5, RERGL, SOX4, VAT1, DDB2, USP53, KRT19, RSL1D1, NCK2, FGF7, FAAP20, CHCHD10, THBS1, LIMA1, RRP15, KLF4, VWA1, ZNF830, SCUBE3, CHRAC1, NGF, TGFB2, SKIL, PPP3CA, FILIP1L,
MYL9, PDLIM1, STK4, CNRIP1, HUWE1, TMED2, NSA2, ENG, ST6GALNAC6, POLE4, CLK4, YBX3, ATF6, EGR2, PSMA4, IGF2, OAF, TAOK3, SLITRK4, RASD1, GOLM2, SRSF10, ADI1, DDX5, PDIA3,
ITGB4, PABPN1, ROGDI, PODNL1, SPARCL1, OMD, EZR, SDCBP, MYOC, TRMT10C, MYLK, CLMN, COPZ2, BTG2, ATF3, NPM1, ZNF644, FAM114A1, CTSK, MYH11, RABEP1, SDR39U1, TFPI, LSP1, BAG6,
CRISPLD2, DCN, S100A4, MYL12B, CD44, PLPP1, CCDC85B, NUDT4, SMC5, KANK4, NIBAN1, MRPL18, CERS2, CRYZ, CSRP1, THBS4, RAD50, PPIA, COMMD6, CITED2, ARL8B, WDR36, DIAPH1, COL9A3, SFRP5,
KIF21A, NFIX, ARID5B, FAM133A, FAU, PDK4, THSD1, PLEKHO1, SERPINH1, UBE2L6, AKR1C4, IRF2BPL, GTF2H5, BTG1, NID1, ATP5MJ, ENC1, S100A13, KLF2, ADAR, PPP1R7, RNF7, SLC2A1, ADH1B, B2M,
IGF1, DYNLT1, FBXO32, PLAGL1, PNMA1, NFIC, GSTM5
